Disease: spondyloepiphyseal dysplasia Stanescu type
Species: Mus musculus
Database: Alliance of Genome Resources disease annotations
Description: A spondyloepiphyseal dysplasia characterized by accumulation of glycoprotein in chondrocytes, progressive joint contracture with premature degenerative joint disease, generalized platyspondyly, hypoplastic pelvis, epiphyseal flattening with metaphyseal splaying of the long bones, and enlarged phalangeal epimetaphyses of the hands that has material basis in heterozygous mutation in COL2A1 on chromosome 12q13.11.
Identifier: DOID:0112281
Synonyms: SED, Stanescu type; SEDSTN; Stanescu type of spondyloepiphyseal dysplasia
Parent terms: is a autosomal dominant disease; is a spondyloepiphyseal dysplasia
Evidence codes: IEA electronic annotation

Associated genes (1):
- Col2a1 (collagen, type II, alpha 1): implicated via orthology, IEA based on COL2A1 (Hsa)
